Human rhinovirus A71 1B
Homo sapiens, Enrichr library Virus-Host PPI P-HIPSTer 2020

Set type: human proteins that interact, or are predicted to interact, with a virus or viral protein
Resource: http://phipster.org/

Genes (25):
- YWHAB (tyrosine 3-monooxygenase/tryptophan 5-monooxygenase activation protein beta)
- SELP (selectin P)
- APP (amyloid beta precursor protein)
- FN1 (fibronectin 1)
- BAG3 (BAG cochaperone 3)
- CSNK2A1 (casein kinase 2 alpha 1)
- CSMD3 (CUB and Sushi multiple domains 3)
- SRC (SRC proto-oncogene, non-receptor tyrosine kinase)
- YWHAH (tyrosine 3-monooxygenase/tryptophan 5-monooxygenase activation protein eta)
- SELE (selectin E)
- YWHAQ (tyrosine 3-monooxygenase/tryptophan 5-monooxygenase activation protein theta)
- CD46 (CD46 molecule)
- YWHAE (tyrosine 3-monooxygenase/tryptophan 5-monooxygenase activation protein epsilon)
- CFHR4 (complement factor H related 4)
- CD55 (CD55 molecule (Cromer blood group))
- BRCA1 (BRCA1 DNA repair associated)
- STAT1 (signal transducer and activator of transcription 1)
- NPM1 (nucleophosmin 1)
- STAT3 (signal transducer and activator of transcription 3)
- SVEP1 (sushi, von Willebrand factor type A, EGF and pentraxin domain containing 1)
- YWHAZ (tyrosine 3-monooxygenase/tryptophan 5-monooxygenase activation protein zeta)
- GRB2 (growth factor receptor bound protein 2)
- YWHAG (tyrosine 3-monooxygenase/tryptophan 5-monooxygenase activation protein gamma)
- C4BPA (complement component 4 binding protein alpha)
- SFN (stratifin)
